Organism: Caenorhabditis elegans
Source: Alliance of Genome Resources curated wild-type expression

Genes expressed here (4):
- inx-13 (Innexin): (Nematoda Life Stage, in situ reporter) PMID:19621339
- lin-29 (C2H2-type domain-containing protein;Zinc finger transcription factor lin-29): (Nematoda Life Stage, immunohistochemistry) PMID:9986728
- nhr-67 (Nuclear hormone receptor family member nhr-67): (Nematoda Life Stage, in situ reporter) PMID:19641012
- ptr-10 (SSD domain-containing protein): (Nematoda Life Stage, in situ reporter) PMID:18508862

Structure: ILshVR
Inner labial sheath
Identifier: WBbt:0004523
Parent terms: is a IL sheath cell; part of IL sensillum ventral right; part of anterior ganglion (ant)
